Organism: Mus musculus
Source: MSigDB 2026.2.Mm, GO biological process

Members (7):
Stap1, Cers2, Idh2, Bmerb1, Atp1b2, Ptger2, Fas

Set: GOBP_NEGATIVE_REGULATION_OF_GLIAL_CELL_MIGRATION
negative regulation of glial cell migration
Exact source: GO:1903976
